Cell type: T helper(Th) cell, Intestine
Species: Homo sapiens
Database: CellMarker 2.0
Papers: Human norovirus targets enteroendocrine epithelial cell in the small intestine. Nature communications 2020 (PMID 32488028)
Tissue: Intestine
Condition: normal

Marker genes (1):
- CD4 (CD4 molecule): experiment (PMID 32488028)
